# UTP:glucose-1-phosphate uridylyltransferase activity

Organism: Candida tropicalis MYA-3404
Source: Gene Ontology annotations
Aspect: molecular function
Evidence codes: IEA electronic annotation

Catalysis of the reaction: alpha-D-glucose 1-phosphate + UTP = diphosphate + UDP-D-glucose.

Genes annotated directly (1):
- UGP1 (UTP glucose-1-phosphate uridylyltransferase): enables, IEA

Identifier: GO:0003983
Parent terms: is a UTP-monosaccharide-1-phosphate uridylyltransferase activity
